Organism: Drosophila melanogaster
Source: FlyEnrichr library GO Biological Process GeneRIF Predicted zscore
Set type: genes predicted for the term from their co-expression with genes already linked to it

Genes (108):
- Adgf-A (Adenosine deaminase-related growth factor A)
- ALiX (ALG-2 interacting protein X)
- Atg2 (Autophagy-related 2)
- Best1 (Bestrophin 1)
- betaTub97EF (beta-Tubulin at 97EF)
- C1GalTA (Core 1 Galactosyltransferase A)
- CDase (Ceramidase)
- cher (cheerio)
- CHMP2B (Charged multivesicular body protein 2b)
- cpa (capping protein alpha)
- CrebB (Cyclic-AMP response element binding protein B)
- crq (croquemort)
- cv-2 (crossveinless 2)
- dia (diaphanous)
- Dif (Dorsal-related immunity factor)
- dl (dorsal)
- Dredd (Death related ced-3/Nedd2-like caspase)
- EndoGI (Endonuclease G inhibitor)
- Ets21C (Ets at 21C)
- Exo84 (Exocyst 84)
- Gadd45 (Growth arrest and DNA damage-inducible 45)
- Gale (UDP-galactose 4'-epimerase)
- Galphaf (G protein alpha subunit f)
- gammaCOP (Coat Protein (coatomer) gamma)
- GATAe (GATAe)
- Gclc (Glutamate-cysteine ligase catalytic subunit)
- Gk1 (Glycerol kinase 1)
- GlcT (Glucosylceramide synthase)
- Gpat4 (Glycerol-3-phosphate acyltransferase 4)
- Graf (GTPase regulator associated with FAK)
- Gtpx (Glutathione peroxidase homolog with thioredoxin peroxidase activity)
- Hnf4 (Hepatocyte nuclear factor 4)
- Hr96 (Hormone receptor-like in 96)
- hry (hairy)
- Idgf1 (Imaginal disc growth factor 1)
- Idgf3 (Imaginal disc growth factor 3)
- insc (inscuteable)
- IP3K2 (Inositol 1,4,5-triphosphate kinase 2)
- Irk1 (Inwardly rectifying potassium channel 1)
- Itgbn (Integrin betanu subunit)
- Jra (Jun-related antigen)
- kay (kayak)
- kst (karst)
- l(2)gd1 (lethal (2) giant discs 1)
- LamC (Lamin C)
- Lfg (Lifeguard)
- Lip4 (Lipase 4)
- LKRSDH (Lysine ketoglutarate reductase/saccharopine dehydrogenase)
- loco (locomotion defects)
- MAPk-Ak2 (MAP kinase activated protein-kinase-2)
- Mctp (Multiple C2 domain and transmembrane region protein)
- mew (multiple edematous wings)
- Mfe2 (peroxisomal Multifunctional enzyme type 2)
- Mlc-c (Myosin light chain cytoplasmic)
- Mmp1 (Matrix metalloproteinase 1)
- MTF-1 (Metal response element-binding Transcription Factor-1)
- Myd88 (Myd88)
- Myo31DF (Myosin 31DF)
- Myo61F (Myosin 61F)
- mys (myospheroid)
- Opa1 (Optic atrophy 1)
- p38a (p38a MAP kinase)
- p53 (p53)
- Pak (p21-activated kinase)
- Pak3 (Pak3)
- parvin (parvin)
- pes (peste)
- PGRP-LA (Peptidoglycan recognition protein LA)
- PGRP-LB (Peptidoglycan recognition protein LB)
- PGRP-LC (Peptidoglycan recognition protein LC)
- PGRP-LF (Peptidoglycan recognition protein LF)
- PGRP-SD (Peptidoglycan recognition protein SD)
- Pi3K59F (Phosphatidylinositol 3-kinase 59F)
- pigs (pickled eggs)
- pirk (poor Imd response upon knock-in)
- Prestin (prestin)
- puc (puckered)
- Rab6 (Rab6)
- Rac2 (Rac2)
- raw (raw)
- ref(2)P (refractory to sigma P)
- Rel (Relish)
- RtGEF (Rho-type guanine nucleotide exchange factor)
- Sara (Smad anchor for receptor activation)
- scb (scab)
- shrb (shrub)
- Socs36E (Suppressor of cytokine signaling at 36E)
- Sox21a (Sox21a)
- Sply (Sphingosine-1-phosphate lyase)
- Spn42Da (Serpin 42Da)
- SREBP (Sterol regulatory element binding protein)
- Ssk (Snakeskin)
- stac (staccato)
- Stam (Signal transducing adaptor molecule)
- Stat92E (Signal-transducer and activator of transcription protein at 92E)
- stck (steamer duck)
- Su(dx) (Suppressor of deltex)
- subdued (subdued)
- Swip-1 (Swiprosin-1)
- Syb (Synaptobrevin)
- Tep4 (Thioester-containing protein 4)
- Trpml (Transient receptor potential cation channel, mucolipin)
- upd3 (unpaired 3)
- Uvrag (UV-resistance associated gene)
- Vps2 (Vacuolar protein sorting 2)
- wdp (windpipe)
- Xbp1 (X box binding protein-1)
- Xrp1 (Xrp1)

Set: peptidoglycan metabolic process (GO:0000270)
